TCF23 (Homo sapiens): relations recorded in curated interaction databases

TCF23 interacts with AURKB (BioGRID) [PMID 31586073]; CST2 (BioGRID) [PMID 33961781]; CST4 (BioGRID) [PMID 33961781]; EMD (IntAct/BioGRID) [PMID 32296183]; FIGLA (IntAct/BioGRID) [PMID 32296183]; HNRNPK (IntAct/BioGRID) [PMID 32296183]; KIF14 (BioGRID) [PMID 31586073]; TCF12 (IntAct/BioGRID) [PMID 14516699, 32296183, 33961781]; TCF3 (BioGRID) [PMID 33961781]; TCF4 (IntAct/BioGRID) [PMID 32296183, 33961781]; U2AF2 (IntAct/BioGRID) [PMID 32296183].